Organism: Canis lupus familiaris
Source: Gene Ontology annotations
Aspect: molecular function
Evidence codes: IEA electronic annotation

Genes annotated directly: enables, IEA (14):
EPHA8, A0A8I3Q597, EPHA4, EPHA2, EPHB6, EPHB3, EPHA5, A0A8I3S159, EPHB2, EPHA10, EPHA1, EPHB4, EPHA7, EPHA3

Further genes annotated to more specific terms (2):
EPHB1, A0A8I3S197

GO term: ephrin receptor activity
Combining with an ephrin receptor ligand to initiate a change in cell activity.
Identifier: GO:0005003
Synonyms: Eph receptor activity
Parent terms: is a transmembrane receptor protein tyrosine kinase activity
Child terms with annotated genes: GPI-linked ephrin receptor activity (3); transmembrane-ephrin receptor activity (16)
